# glycosylphosphatidylinositol-N-acetylglucosaminyltransferase (GPI-GnT) complex

Organism: Aspergillus nidulans FGSC A4
Source: Gene Ontology annotations
Aspect: cellular component
Evidence codes: IBA biological aspect of ancestor; IEA electronic annotation

An enzyme complex that catalyzes the transfer of GlcNAc from UDP-GlcNAc to an acceptor phosphatidylinositol, the first step in the production of GPI anchors for cell surface proteins. The complex contains PIG-A, PIG-C, PIG-H, PIG-Q, PIG-P, and DPM2 in human, and Eri1p, Gpi1p, Gpi2p, Gpi15p, Gpi19p, and Spt14p in budding yeast.

Genes annotated directly (2):
- pigc (phosphatidylinositol N-acetylglucosaminyltransferase): part of, IBA
- ANIA_00636 (phosphatidylinositol N-acetylglucosaminyltransferase SPT14): part of, IBA; IEA

Identifier: GO:0000506
Synonyms: GPI-GlcNAc transferase complex; GPI-GnT complex; GPI-N-acetylglucosaminyltransferase complex
Parent terms: is a membrane protein complex; is a endoplasmic reticulum protein-containing complex; is a transferase complex; part of endoplasmic reticulum membrane
